GO term: acetyl-CoA transmembrane transport
Species: Saccharomyces cerevisiae S288C
Database: Gene Ontology annotations
Description: The process in which acetyl-CoA is transported across a membrane. Acetyl-CoA is a derivative of coenzyme A in which the sulfhydryl group is acetylated; it is a metabolite derived from several pathways (e.g. glycolysis, fatty acid oxidation, amino-acid catabolism) and is further metabolized by the tricarboxylic acid cycle. It is a key intermediate in lipid and terpenoid biosynthesis.
Identifier: GO:0035348
Synonyms: acetyl-CoA membrane transport
Parent terms: is a acetyl-CoA transport; is a purine-containing compound transmembrane transport
Aspect: biological process
Evidence codes: IBA biological aspect of ancestor; IEA electronic annotation

Genes annotated directly (2):
- YBR219C (uncharacterized protein): involved in, IEA
- YBR220C (uncharacterized protein): involved in, IEA; IBA
